Organism: Homo sapiens
Source: ChEA3 tissue library, all tissues
Content: genes co-expressed with the factor in samples of this tissue

Co-expressed genes (300):
BAMBI, CYP2AC1P, RP11-180I4.1, OR4C2P, OR2B2, OR2B6, C3orf85, HOXC13, SP6, AC108059.1, RPL9P5, RP11-334E6.2, CTB-85P21.1, AXIN2, KRT18, RP11-257K9.8, AC092798.2, GNAT3, GATA3, SLC22A2, DLX3, CGB8, ERVV-2, KRT8, ZNF703,
CGB3, FOXA1, MSX2P1, ACTBP2, XAGE3, LRATD2, RPL9P7, AC099535.4, OVOL1, ACTG1P14, CTD-2313D3.1, CBX3P2, ESRP2, DLX4, GDF6, CDH1, PGF, GPR32, GRHL2, SPNS1, AP1M2, SMARCD2, SAPCD2, SYAP1, ZNF735,
CCNE1, SLC1A5, CGA, ADAMTS19, STARD10, VGLL1, ANGPT4, SACK1D, NLRP2, SPINT1, ZNF185, FREM2, ADRA2C, ATP6V1B1, TFAP2C, MTCO1P42, ZNRF3, GRHL3, ZNF768, BMP7, YAP1, XBP1, PDLIM1, RPS2P7, PSMD6,
GPR63, CLDN4, CIP2A, CDC27P3, TRIM37, NME2, CDC42BPG, TANC1, BCAS3, TSKU, FOXC1, ECT2, PPM1D, H2AX, CGB5, EPHB4, ZBTB42, PRSS22, IGFL2, TEX11, DAG1, SIGLEC6, ANKRD20A17P, SLC29A2, KRT19,
SLC2A3, GIPC1, RAD23B, IGSF3, STC2, FKBP4, LA16C-3G11.7, XAGE2, RAB25, SLC5A6, SACK1H, EPN3, ZNF217, RP11-64K12.1, AUNIP, VANGL1, DCPH1, WNT11, ERVV-1, RBBP8NL, HOXC11, SPTSSB, BCL9L, PRMT6, TRIP6,
CHST8, ICMT, AHCY, JPT2, BOP1, GRHL1, GNPNAT1, ELOVL7, ERVFRD-1, TFF1, CTSV, PGAM5, AP1S1, HASPIN, PRSS8, AKT1, RHOD, CRYBG2, TEAD3, JUP, CPOX, ZNF664, EIF3B, BMP4, NCOA3,
MTHFD1L, IQANK1, BCAP31, TMPRSS13, CLTC, HAPLN1, TMED3, SP1, RP11-423H2.1, ST14, KRT80, RP11-963H1.1, PAGE4, NRAS, CENPB, TRIM28, HOXD13, SOWAHB, PTK7, RBM48P1, LSR, MAZ, IRS1, B3GLCT, BRIP1,
JAG2, STS, MYBL2, THEM6, KLRG2, RPS6KB1, G6PD, NHERF1, RPL12, WDR5, ZNF503, ARHGEF16, FAM89A, ACTR3C, SLC25A10, SPR, NPM3, SLC9A2, ANXA3, CCDC85C, DNAJC15, LRRC59, EIF4G1, CACNG4, POGLUT3,
HAND1, LMNB2, SSH3, CSDE1, RDX, GJD3, IPO4, PTPA, EEF2, TEAD4, CEP170B, WNT3A, IRF2BP1, CNNM4, RPS7, GREB1, ESRP1, BCL7B, CTC-435M10.3, ANXA9, PARD6B, CCDC47, ESR1, NHSL3, SEMA4C,
CYB561, MEPCE, PSMD3, TANGO6, RAC3, DNAAF5, WNT6, PHB1, SMG8, PKP3, CYB5D2, DSP, SLC27A4, SACK1B, GPR78, PRDX1, ETF1, STT3B, P4HB, ALYREF, HSPB1, RP11-40A7.2, N4BP3, IARS2, EPHA1,
PRLR, GTF3C4, TMEM132A, BCAM, SLC7A2, AMOT, SCML2P1, EMP2, CANT1, TMED2, ATP6V1E2, CATSPER4, CRABP2, DCLRE1B, ADCK2, ABHD17AP1, AHSA1, DLG5, RPS2P5, ADRM1, DDX54, HOXC4, FIBCD1, KRT18P26, HMX1,
TSPAN15, PTPRU, H2BC12L, VPS33B, SLC38A1, HSPB8, EEF1G, MRPS34, MDH2, EDAR, HR, RPS17, ZMYND19, GSR, H2AJ, METTL15, ID3, NCAPH2, TPD52L1, ALDH3B2, LRRC45, GLO1, RPS6P20, CYP1A1, DEPDC1

Transcription factor: MSX2 (msh homeobox 2)
